Organism: Homo sapiens
Source: TISSUES (Jensen lab), knowledge channel; confidence from 1 to 5
Aspect: BrendaTissueOBO

Genes annotated directly: confidence 4, UniProtKB-RC (10):
- ARID5A (AT-rich interaction domain 5A)
- EXOC4 (exocyst complex component 4)
- FGFR1 (fibroblast growth factor receptor 1)
- GCLC (glutamate-cysteine ligase catalytic subunit)
- LTBP2 (latent transforming growth factor beta binding protein 2)
- MTHFD1 (methylenetetrahydrofolate dehydrogenase, cyclohydrolase and formyltetrahydrofolate synthetase 1)
- SCFD1 (sec1 family domain containing 1)
- TNFRSF10B (TNF receptor superfamily member 10b)
- TNFRSF10C (TNF receptor superfamily member 10c)
- TNFRSF10D (TNF receptor superfamily member 10d)

Term: foreskin fibroblast cell line
Identifier: BTO:0002245
Parent terms: is a skin fibroblast cell line
